Organism: Homo sapiens
Source: miEAA, GO Annotations indirect mature

microRNAs (60):
- hsa-miR-100-5p
- hsa-miR-101-3p
- hsa-miR-1229-3p
- hsa-miR-1273h-5p
- hsa-miR-143-3p
- hsa-miR-149-3p
- hsa-miR-183-5p
- hsa-miR-216a-5p
- hsa-miR-25-5p
- hsa-miR-30b-3p
- hsa-miR-3129-3p
- hsa-miR-3192-5p
- hsa-miR-320a-3p
- hsa-miR-3614-5p
- hsa-miR-3689a-3p
- hsa-miR-3689b-3p
- hsa-miR-3689c
- hsa-miR-377-5p
- hsa-miR-4252
- hsa-miR-4537
- hsa-miR-455-3p
- hsa-miR-4728-5p
- hsa-miR-4770
- hsa-miR-4772-3p
- hsa-miR-490-3p
- hsa-miR-5197-5p
- hsa-miR-548a-3p
- hsa-miR-548aa
- hsa-miR-548ac
- hsa-miR-548ap-3p
- hsa-miR-548ar-3p
- hsa-miR-548az-3p
- hsa-miR-548bb-3p
- hsa-miR-548d-3p
- hsa-miR-548e-3p
- hsa-miR-548f-3p
- hsa-miR-548h-3p
- hsa-miR-548t-3p
- hsa-miR-548z
- hsa-miR-5582-3p
- hsa-miR-5583-5p
- hsa-miR-582-5p
- hsa-miR-6086
- hsa-miR-6088
- hsa-miR-633
- hsa-miR-639
- hsa-miR-6500-3p
- hsa-miR-6504-3p
- hsa-miR-6516-5p
- hsa-miR-658
- hsa-miR-6736-3p
- hsa-miR-6779-5p
- hsa-miR-6780a-5p
- hsa-miR-6785-5p
- hsa-miR-6786-3p
- hsa-miR-6787-3p
- hsa-miR-6799-5p
- hsa-miR-6883-5p
- hsa-miR-7106-5p
- hsa-miR-7851-3p

microRNA set: regulation of retrograde vesicle-mediated transport, Golgi to ER (GO:2000156)
